Gene group: Q-snares (Q-SNARE)
Species: Drosophila melanogaster
Database: FlyBase gene groups
Identifier: FBgg0000109
Parent terms: subgroup of Snares (SNARE)
Child terms with annotated genes: Qa-snares (QA-SNARE) (8); Qbc-snares (QBC-SNARE) (3); Qc-snares (QC-SNARE) (4); Qb-snares (QB-SNARE) (5)

Qa-snares (QA-SNARE) (8):
- Syx13 (Syntaxin 13)
- Syx16 (Syntaxin 16)
- Syx17 (Syntaxin 17)
- Syx18 (Syntaxin 18)
- Syx1A (Syntaxin 1A)
- Syx4 (Syntaxin 4)
- Syx5 (Syntaxin 5)
- Syx7 (Syntaxin 7)

Qbc-snares (QBC-SNARE) (3):
- Snap29 (Synaptosomal-associated protein 29kDa)
- Snap25 (Synaptosomal-associated protein 25kDa)
- Snap24 (Synaptosomal-associated protein 24kDa)

Qc-snares (QC-SNARE) (4):
- Bet1 (Blocked early in transport 1)
- Syx6 (Syntaxin 6)
- Syx8 (Syntaxin 8)
- Use1 (Unconventional SNARE in the ER 1)

Qb-snares (QB-SNARE) (5):
- Vti1b (Vesicle transport through interaction with t-SNAREs 1b)
- Membrin (membrin)
- Sec20 (Secretory 20)
- Vti1a (Vesicle transport through interaction with t-SNAREs 1a)
- Gos28 (Golgi SNARE, 28 kDa)
